# Papillary serous cystadenocarcinoma

Organism: Homo sapiens
Source: Enrichr library DisGeNET
Set type: genes associated with a disease
Resource: https://www.disgenet.org

Genes (31):
ABCB1, ABCC1, ABCC3, BRAF, BRCA1, BRCA2, CCND1, CDKN1A, CEACAM5, CLU, DDIT4, DKK1, EEC1, ELAPOR1, ERBB2, ERVK-11, ERVK-12, ERVK-2, ERVK-22, FGF3, HMGA2, IL4, INTS2, KL, MAPK8,
MDM4, MSH3, SNCG, TBC1D9, TP53, WT1
